Relations of Homo sapiens MMP24 in MSigDB transcription factor motif sets, through Pathway Commons

MMP24 has its expression controlled by ESRRA.